Set: FOXP1 (part 1 of 2)
Species: Homo sapiens
Database: Harmonizome dataset ChEA Transcription Factor Targets
Description: forkhead box P1. This gene belongs to subfamily P of the forkhead box (FOX) transcription factor family. Forkhead box transcription factors play important roles in the regulation of tissue- and cell type-specific gene transcription during both development and adulthood. Forkhead box P1 protein contains both DNA-binding- and protein-protein binding-domains. This gene may act as a tumor suppressor as it is lost in several tumor types and maps to a chromosomal region (3p14.1) reported to contain a tumor suppressor gene(s). Alternative splicing results in multiple transcript variants encoding different isoforms. [provided by RefSeq, Jul 2008] (NCBI Entrez Gene Database, 27086)
Link: http://www.ncbi.nlm.nih.gov/gene/27086
Set type: transcription factor
Association: target gene-transcription factor associations from low-throughput or high-throughput transcription factor functional studies
Measurement: association by data aggregation

Genes (3720):
GTF3C2, MIER1, HES6, BSPRY, AAAS, MRPL11, TSC22D2, ARMC1, ABHD8, SLC25A44, HES5, BCL2L2, RUMY1, KCNA7, CFDP1, GATC, LATS2, UBE2Z, KLHL28, RPL27, RPL27A, SF3A2, CARM1, FOXN3, NRM,
DISP3, FNDC5, KMT2E, GARRE1, NCEH1, FMNL3, ZNG1E, UBTF, CGRRF1, EIF6, KGD4, DUS3L, MARCKS, PROX1, TOMM6, MED15, USHBP1, HES3, ERLIN2, PCSK7, PRKRIP1, NFKBIL1, OSCP1, TOR1AIP2, KMT5A,
CASKIN2, BSN, HNRNPH1, CSAD, PPP2CA, F2, KCNB1, EXO1, RNASEH2B, PTPRN, TUFT1, SIX1, WDR41, BCKDHA, PPP4R3B, B3GNT6, UBE4B, IL33R, CPEB3, S100A5, MPC2, MS4A15, FITM2, TIMM50, CRIPTO,
ACOT2, RAB19, DNAI1, SLC33A1, TFB2M, TBC1D17, TFAP4, LIG4, TLR9, SRA1, PPP6C, SIX3, ENTR1, VIL1, SETBP1, APLNR, ATF3, USP3, CCBE1, ASCC1, RANBP1, HCN3, TMEM201, TNXB, DOCK4,
REPS1, MPZ, IPO13, MARS1, ARL14EP, PAX5, ADAMTS1, PDCL3, HEY1, DNAJB6, RPS12, ZNF394, CHMP2A, SGK1, GRK4, ATP6V1G2, DCDC1, RABL6, GNAI1, FOSB, METAP1, EHD4, AADAT, SET, LRP4,
PXYLP1, RGMB, IFITM3, ACSM6, SH2D3C, ARPC3, DXO, ATRIP, KLF9, GANAB, BGLAP, RBBP5, TBX10, ASF1A, SCAMP3, TRIM16, PARN, RER1, KRTCAP2, EIF4A1, RRP1, KRABD2, ADAM17, PGS1, ANAPC4,
ASAH1, CLRN2, SLC25A53, DAAM1, STARD7, ENC1, TPSAB1, KNSTRN, SH3RF2, PITX3, CYSRT1, OTUD1, DUSP23, SEC22A, STK32B, ATP13A1, RCC1, FOXR1, RNF5, SP1, SLC27A5, ALDH3A1, ADGRV1, EEF1G, OXSM,
TRIB1, VARS1, SCG3, PPM1F, CCDC9, SRXN1, RPS27L, COL12A1, FLOT2, LYPLA1, UQCC6, ZNF416, SPAG16, XTBD1, TRAPPC5, KCNJ1, SRSF4, EBF1, CCDC85B, GGT7, SLX1B, ZDHHC12, EGR1, EPS8L3, SIT1,
LRRC8E, SUGCT, RNF181, MUS81, EIF3D, SDHC, RNF166, MICALL2, DUSP4, LRRC2, VPS4A, SUSD3, SHF, SYT17, RPL3L, GLG1, ZNF565, DNAJB9, STK11, GTPBP2, MIGA2, SLC44A1, ZNF503, ADRA1A, CCDC107,
CARS2, GSKIP, COQ8A, FGFR2, TSC22D1, FAM86B1, ABR, DEPP1, TEAD4, CCT6A, LRP3, PHLDA3, SSTR3, SIGLEC9, TMEM107, PACSIN1, NOL3, SPP1, ELAVL3, SENP3, RNASEH1, SMCO4, ZFAND2B, EFNA4, ZNF512B,
ZNG1C, NEK5, PRKCI, TLE6, PDP2, KIF11, STARD3, FAM133B, FBXL19, ZG16, MOSPD2, SLC39A4, SUZ12, PTPRG, TLE3, ASPDH, WDFY1, PLEKHJ1, IGSF8, SPRY2, IRF1, ARK2N, TBC1D13, CDKN1C, FBXL16,
MPHOSPH10, ENDOV, IFT20, LTA, PDZK1IP1, ZNF277, SP7, NFKBIE, CLK3, TMTC3, GABARAP, SREBF2, SLC5A5, LMNTD2, ZDHHC17, DNAJC17, CISD3, RNF26, REX1BD, CLCN2, PMF1-BGLAP, MSH5, JOSD2, ICMT, AQP2,
PGC, CDC42SE2, PTP4A2, CARD9, AQP6, DVL2, ALG13, PARP2, PPIL4, RNF141, RCOR2, MMP24, GLO1, MYO19, TMEM106C, TSGA13, NFATC2IP, TRIM59, VTA1, FAM186B, PPP1R12A, NUFIP2, ESCO1, TMEM143, FLT3LG,
ASNS, ADRA2A, ANKRD39, IFITM5, SENP5, GEMIN8, MDP1, TSC22D4, LRRC37A3, METTL3, DPH1, TIMM10, UBA52, RUNDC3A, TMEM11, ARHGEF35, LETMD1, BTAF1, CCNK, USP12, UBE2M, ADAM9, UCHL5, RNF43, PPP1R1A,
FANK1, MYO6, SLC52A2, MRPL22, GID4, STMN3, TRIM7, CRYBG2, TRPC4AP, COPS9, NCBP2, IK, FAM186A, ZFYVE1, FEM1C, DCP1A, LARGE1, RAB2B, SLC2A11, NECAB2, ZNF862, TMA7, AARSD1, ZNF821, H3C1,
GAL3ST3, RARG, CHRNA1, SCAF8, ATP5F1D, THTPA, PCCB, PPIA, SEC22C, HTRA2, WRNIP1, TM7SF2, ALKBH5, IRGQ, PTPRM, ROCK1, GPR12, TBC1D28, CASP9, TMEM219, MASP2, CNPY4, CDH2, MIPEP, UBE2K,
WDR11, SKIC8, SAXO4, COPS6, ITGB1, LMNA, ARF1, C1orf174, ZNF683, CDC73, SLC25A16, G6PC2, CA5A, PPP1R35, OGT, PARL, CYGB, DDN, ZER1, SMARCD1, MNT, DDIAS, PRDM12, R3HCC1, ADGRG1,
EHD3, SPACA4, POLR2E, OSBPL1A, TIMM44, CCNB1IP1, STOML1, CEACAM16, STK11IP, PDS5A, DPF2, IGIP, MTMR14, PSPH, NMT1, SLC25A36, PDE8A, CRLF1, ZNF425, LY6G6C, HYAL1, GPR84, CBARP, HDDC3, BOLA3,
CAB39L, ZHX1-C8orf76, CSKMT, DEPDC5, GPSM1, YAP1, ITGA10, SULF2, WDR20, TAF6L, SGO1, TYRO3, GALNT15, TCF25, FOSL1, LIN54, NES, AUP1, C8orf76, SYT7, MCEE, SPEN, ZNF397, MSH2, SGO2,
ZNF597, C2orf78, HERC5, ZNF664, NIT2, HCFC1R1, FXR1, DYNLT2, CUEDC2, FAM187B, ZNF225, KCNK4, GON7, THG1L, STX12, CSF3R, PTMA, CLN3, SYNGR4, AMER3, FCSK, MAZ, SMO, NANOS3, PPP6R2,
ZNF843, TSN, SCG2, OSR2, KPNA3, TRNAU1AP, FOXH1, TLL2, CCDC51, JAK3, ICAM3, IPO11, ADORA1, ASB8, ZNF692, ZC3H18, SLC25A22, RBSN, FAM171A1, LTBP4, ZIC5, HSPE1, DOK3, GPRIN1, MIP,
FDPS, DENND4B, EIF5A, LSM11, TNFRSF1A, DNAJC21, INTS14, DHRS13, RERG, PXMP2, ZNHIT2, LRWD1, PNKP, SHOC2, TAFA5, NYAP1, SPR, TMEM47, MTNAP1, BRF1, PRCD, CCR10, PLEKHM3, ZNF395, IL6ST,
PITPNC1, SCAMP1, CHD7, DCAKD, PIK3IP1, BIK, NAA50, SELENOV, RBM12, SETD9, TOP3B, RCHY1, ZSCAN2, PGAP3, BOLA2B, AQR, WDR87, RABEPK, RELL2, PRPF39, CFAP100, RPS16, MORN1, NT5DC1, NDUFAF3,
GET1, ASIC4, FAM120B, CPED1, TNF, MS4A10, UPK2, YTHDC1, XPO7, P3H4, NUP133, NIBAN2, PRSS8, SMARCC2, BRI3BP, MAFK, TARS2, LDHC, YARS2, TLX2, SLC25A35, BAZ2A, MRPL24, NRBP2, DPP8,
NPLOC4, TMCC1, UBR4, TDRD9, GDPD3, KCTD6, TPGS1, USP42, ITGB7, RAPGEF1, NCF4, SPMIP6, BCL2L13, LRRC26, RGS19, CHD1L, LHB, KCNK6, PPM1L, MYLK4, THAP4, RHBDL1, CCT8, TIMM22, CIMIP5,
METRN, MMP17, EPC2, TMEM259, EAPP, PAIP2, VKORC1, MED13, DLL1, SPATA2L, KCNAB2, CLTB, SANBR, GPR20, PLPP6, SSC4D, REST, PKN3, LCTL, SLC67A1-AS, RAC3, SMG6, SCRIB, UBXN4, MEGF6,
MAFB, INHBE, SIPA1L3, TTLL5, PGBD2, CFHR3, SFTA2, ERVFRD-1, RPS19BP1, CELF1, MACROD1, RPL23A, ANKRD13B, GDF5, CPT2, ING1, KDF1, TXNDC9, SCAND1, EML6, ABTB2, YWHAB, GMPS, BLTP2, COMTD1,
FBXL8, IL18R1, PRMT1, AHSP, RPP25, ABHD14B, NAGK, MAP6D1, CABP1, PKLR, OVCA2, TUFM, CACNA1S, SEC13, DNAH8, CCT3, SF3B6, TGFB1I1, IREB2, GFPT1, RHOB, FBXO48, ELOVL2, CTRC, SLC35G6,
RPS15, RPAP1, TRNP1, ZNF598, ARHGEF39, MYL6B, PIP5K1A, STPG3, STX16, POLR3GL, WHR1, ZNF398, POLR3B, ASPG, EXOSC2, ARPC1A, FRG1, DAND5, SPHK2, CCND1, PGK1, RND2, GANC, PBLD, LGALS1,
JTB, TSEN54, ABHD14A, MMP14, RAVER1, NCOA5, PIH1D1, FAAP100, DHX58, ANXA9, SLC35B2, FAAP20, GEMIN7, RPL26, TFEB, CGB3, ACER2, BCL10, CPNE3, C1QBP, PPP1R12C, GRIN2B, LRRC1, RPL4, ENTREP3,
CCN1, ZFX, CYB5D2, AQP5, BROX, LRRC4B, FMC1, LPCAT3, NBPF1, HNRNPUL2, NSFL1C, PCDH19, TYSND1, EMILIN1, COG2, CENPM, IL13RA1, PRKCG, HDHD5, PSMB6, KLF12, ATP6V1D, L1TD1, PSMB11, SPATA6L,
BAD, C1orf56, CCAR2, FBXL15, TMEM230, CDK11A, ERBB2, GRAP, CCDC117, USP35, TRIAP1, AP4M1, ANTKMT, ERMARD, CTNNBIP1, EIF5B, PPP4C, PPP4R1, EVI5, RPL18A, ZNF596, ORMDL3, ANKRD53, RPS21, MCEMP1,
KCTD20, ASB10, PDK3, ANKRD46, RNF220, SPG11, SERTAD2, ARHGAP1, BEST4, LRFN5, UBB, NAA38, GCLM, SGCB, ANAPC16, CDCA5, BIRC2, HAP1, NKX2-2, NAA80, RASAL1, SLC25A39, POFUT4, THPO, HSPA2,
SHMT2, AIDA, DLX2, GJB4, HSF2BP, GRM2, NOG, ENO2, MAPK8IP3, CDCA3, ESYT1, H1-1, SACK1E, PRDM4, RPS20, ACAP1, BBIP1, RIPPLY1, MKNK2, PUS7, CARD10, FAM216A, GAS2L2, SPRYD7, PITRM1,
SSTR2, MAML2, PMF1, LTBR, RUFY3, WNT7B, RELA, KPNA2, UBL7, NUP153, AFTPH, WDR90, ABCF1, CXorf58, GALNT2, CNNM2, HS1BP3, MRPS22, ARMC2, ABHD12, CX3CR1, EID2B, MRPS31, RYK, TRAK2,
CACNA1G, EXOSC5, SPATA31J1, SDE2, C20orf203, NME1, STPG1, CREB3L4, ZCWPW1, NDUFC1, AHNAK, S100A14, CD68, MBTPS1, RUVBL2, TIMCC, TMOD3, NUTF2, RETN, CREBL2, SEMA3B, KPTN, RSBN1, VCAN, BFSP2,
KIFC2, ZNF148, SELENOH, GNA11, MPIG6B, LRRC56, BICDL2, ATXN7L2, YLPM1, PTBP1, CENPA, EEF2K, SLC49A3, ABCB4, PANK3, PPP1R3D, TMC4, UNC13D, IGF1R, NDUFA2, KCNJ2, XXYLT1, AHCY, ARF6, EIF4E2,
PLK2, MPDU1, ASPHD1, SHPRH, SPDYE1, FOXB1, CYRIB, DDX39B, THNSL1, CCDC9B, NGDN, ALG6, RAB8A, APOL1, SUMO3, SUPT6H, AK3, EMP3, TSEN34, ZNF174, CNIH2, OSGIN1, SFR1, HSPA6, CPSF1,
CD19, JMJD8, APBA1, ALG5, FDX2, PRSS36, ADNP, TEDC2, PUF60, CCNI, MBOAT7, CFI, DACT3, ESRP2, WAPL, PGRMC2, ARL2BP, BACH2, RWDD3, DBN1, FUZ, NOTCH3, HJV, SOX15, CEP135,
ZNF622, LAT2, CDK11B, KDSR, PCDHGA8, STX1A, NLGN1, PTGES2, IPO5, USP22, MTNR1A, TRPC3, SLC37A3, EEF2, GALT, NSD1, MSL2, TMEM135, MOB4, HINT3, YARS1, SMAP1, SKIL, MEIS1, FCGR1A,
AP2A1, SGCA, SLC30A7, DNASE1L2, BECN1, ATG16L1, AP1AR, RNF151, WEE1, SNRPB, PHLDA2, CXXC4, SPEM1, YPEL3, TMEM145, MEIS2, CA9, RUMY4, FBF1, DGCR2, AP4S1, GPR62, THOC1, OVOL1, SLC17A7,
PDZD7, FAHD2A, CDC42BPB, SLC11A1, STC2, KDM1A, DYNC1H1, SULT2A1, FGFR3, ZNF513, SLURP1, MDK, TTC23, EIF4G2, MIF4GD, RRM1, CCN2, BCL2L11, ZNF517, MAFF, ATL3, COX5A, S100PBP, SUSD2, CDHR2,
UBFD1, COA7, MANF, BBC3, SCAP, ZNF521, TP53BP2, DBF4, NECTIN1, IFI35, PLXNB1, CEP20, KCTD21, SLC8A2, LAMTOR2, PFKL, UPF1, MCOLN1, FZD8, RANBP10, CLCNKA, ADI1, AP1M2, GMCL1, GBA1,
SUPT5H, TADA3, TRIM8, CTDSP1, GPR153, PHF23, FSCN1, CST6, CYB561D1, TCEAL1, PHIP, ZNF197, GLUD1, PFKFB4, GPR19, TDRD7, SRP9, DCTD, ZNF76, CNN2, TMEM198, TDG, CCDC86, PPP3CC, SHH,
CRELD1, COL5A3, APLP1, CISH, S100A4, C1QTNF5, NFATC4, KXD1, ADISSP, NDUFV1, SLCO5A1, EEF1AKMT3, PTPN9, TMTC2, GUCY2D, KHNYN, AP2M1, SLC67A1, FSCN2, CIPC, NOP10, CASP3, CTU2, APOBR, RMND5A,
SASH1, HYAL3, TRAPPC6B, ACTL6B, RBM25, CNTNAP3, MYADML2, NFIX, CPNE1, SLC25A29, ZNF527, THAP11, ACADSB, NHLRC3, FOSL2, ZMYM2, DNLZ, TMEM125, CEND1, ASCL2, RPS14, GSTO2, LIMS1, EPC1, PDXDC1,
MAPK8IP1, AMIGO1, PRND, RAD51D, DHX37, CNBP, ZNF408, DBP, TTC4, CYSTM1, SRRM3, PROCA1, COL1A1, ACOT6, FEV, TBCE, ENTPD2, ASXL2, TNFRSF21, LAMP1, ARL3, STAC3, GOLGA6A, RAF1, PNPLA6,
USP18, ACO1, DEPTOR, C1orf35, VPS33A, CHRNB1, GOLGA8B, CRIPT, ANKRA2, RNF169, G6PC3, VEGFA, CBX7, RNF103-CHMP3, PPP1R3B, NECAP1, HSDL2, JUND, RBM19, IDE, SNRPE, TXNIP, TCEA2, C18ORF21, PDGFD,
NELFB, FRS3, MYL12B, RILP, ZNF678, CLDN9, DUSP1, TMX4, NDOR1, NDC1, PRSS35, NBN, RNF222, TSPO2, ING2, FIG4, MYO1B, VPS13A, PGF, ELK4, S100A3, VCP, SLC35E1, RAD21L1, SLC25A32,
UBR7, PIGW, TIGD4, ING3, PAX4, CFB, ZNF276, HACE1, CDKN2D, DDX55, TMOD4, TSSC4, TM9SF1, BIRC6, EIPR1, BOLA2, LRRC71, THAP1, GSN, DHFR2, MRPS10, ADD2, TCTN1, TAS2R38, PPM1E,
ASCL4, GFUS, COX20, TCF7L2, CTCF, GALR3, LSR, TRAPPC12, MMACHC, HAGHL, SLC12A9, E2F2, AMOTL1, RPL29, CEACAM19, FBXO31, N4BP2, INTS5, WDR48, TNKS, PRKDC, SPECC1L, TOB2, ZFP36L1, TSPAN17,
MYL6, HMGA2, PRDM8, TAFA3, NUDT16L1, XPO5, FIGNL2, NXN, PPIB, HSPD1, ATP5ME, NDRG1, MCM7, GTF2I, UNC5B, ABCB9, NANP, PPM1A, VAPA, CETP, C10orf95, LEFTY1, FAM131B, CTDSPL2, LARS2,
MICOS13, SIN3A, TRMT2A, LAG3, RNH1, NR4A1, HEATR4, ZNF581, FCAR, CITED2, PYCR2, ABCF3, LILRB3, BSCL2, PEX3, NSL1, FAM90A1, AIRE, TCF4, RIC8A, ARHGEF17, RHEB, GOSR1, KCTD19, TTC19,
SKA1, TP53, RNMT, PBX2, KIF14, ADK, CTDNEP1, MMP23B, CHAC1, PIP5K1C, SALL4, ABCB10, CA7, CIMAP1A, TOGARAM1, RENBP, CEMIP, MMP15, PRDM1, ZNF143, CACNA1B, CTNNB1, PCSK9, POR, UCKL1,
PRICKLE4, PRPF6, RNF7, ARHGEF15, TBCCD1, PSD, EPHX2, TRIM40, RXRB, TM7SF3, RINT1, SCLT1, STXBP1, TSFM, ATP5PD, PPP1R9B, ZBTB2, CKAP5, ANKRD9, PIM1, FBXO34, ATP12A, CLSTN1, CTDP1, PCGF2,
TTC9C, FANCM, KIF27, RNASE2, VPS9D1, ROR1, ATP5F1B, C10orf55, H4C2, GOPC, RBM22, TMEM250, NOTCH2, CDC42EP2, REPIN1, DPP7, PPM1J, APOC3, LTA4H, PSMA1, ARPC4, POLR2A, HLCS, TMEM200C, RFX2,
SSR1, ACTN4, PDLIM7, PRDM7, ARIH1, ACTR3, PIGF, THAP6, ARHGAP4, ZSCAN32, SIGLEC10, SMIM8, THAP7, VEZT, CLDN1, MED25, SMARCA4, SEMA3C, SNAPC5, MDN1, POLR2J, TRERF1, DYNC2I1, MAP1B, QDPR,
CBX6, POLDIP3, DUOXA1, ZBTB6, MMRN2, GRID1, SLC22A25, SP8, ULK1, MAPK14, FAM167A, ZBTB32, FNDC3B, BANF1, EPN3, TESK2, ABLIM3, ABLIM2, QTRT1, ZNF318, KCNN2, PCDHGA11, CD300LD, FSTL5, ABT1,
OGFOD2, ZFHX2, MYORG, PFDN2, GGCX, LINC02913, KLHDC2, SNX18, POLR3H, SPECC1, GOLGA6B, LDB1, SCNN1A, TDP2, GID8, PCSK1, DSTYK, DNAJC11, PTEN, THOC5, CENPU, CEP164, MECR, HSF4, CPAP,
CCDC97, SIL1, PHETA2, RTBDN, CYP2W1, KIRREL3, CAMK2N2, PPP1CC, RGS9, DDAH2, RAP2A, MTF2, MYBL1, TMPO, COL11A2, ALDH4A1, NDE1, CALM1, HCFC2, AGTPBP1, BCLAF1, SLC11A2, NECTIN2, CD79A, P2RX6,
NOXO1, ZBTB45, HS6ST1, E4F1, H2AC8, EPB41L5, TMEM54, WDR36, PRCC, ASMTL, ORAI1, SLC16A14, SDHAF3, ECT2, MTMR3, FAM53B, CDK7, RRS1, TPRA1, S100A6, RNF130, FBXO38, TIAL1, ITGA6, MAP3K7CL,
NARS1, DNAJC24, UAP1L1, ATAD2, SPOP, BRICD5, GJC1, TMEM141, BCAS4, EFNB3, NEMF, PTGIR, FKBPL, EHD2, MAPKAPK3, GATD1, BRD3, CD248, TCP10L, ACOT7, DEFB103A, SSBP2, PLEKHB1, NDUFC2, DECR1,
CMTR2, SNRPG, CNOT11, ADAM23, STRADB, ABHD17A, NOXA1, ALPL, ZNF358, ANKRD6, CEP350, PRR22, TRIM13, KCTD18, MRPS23, PET117, LMAN2, WIZ, DEXI, GGN, ANKRD36, DHX33, ATP6V0B, ACYP2, BRMS1,
IBA57, C1orf115, GRB14, GRAPL, MYCN, HEATR5A, MARF1, TNRC18, HM13, SOST, CD151, SDF2, DTWD2, RANGRF, ZNF740, RASD1, METAP2, THUMPD1, NSUN3, CSRNP2, RNF19A, TREX1, FGF12, TWF2, TVP23B,
ACAD8, BCAN, WASF2, RNF224, MOB3A, KEAP1, DNAJC7, SDK1, MAPKBP1, ZNF26, IP6K3, CERS2, CFD, HOXC8, RTTN, TTLL3, PLOD3, SHANK1, TEFM, ENKUR, SNX25, POLR2J3, SLCO4C1, ALDH16A1, AMH,
DPH7, STUB1, CCDC102A, NUDT15, PPP1R36, H2AC18, SMTNL1, FNBP4, TPSD1, TSPAN9, PCDH8, PSME3, COPA, RAB35, UBE2G2, MGAT4B, FGFBP3, SYT1, ARFGAP3, TMEM237, AKAP8L, CHMP4A, FBXL6, PPRC1, EIF2B5,
RBM5, METTL25B, CFAP70, RPRM, MGAM, AMFR, CD300LD-AS1, RBM15B, SRRT, RBM42, ZGRF1, COXFA4L2, LAMA5, EIF2D, HES7, FNTA, POLR1H, TIGD1, LIN9, PURB, TMCO2, SSNA1, DIDO1, PNLDC1, SGSM2,
CKAP2, ZNF34, NEK1, MYB, KIAA0586, KCTD8, SCAMP5, ZFP91, GRB2, DENND6A, SDCCAG8, IKZF5, PLEKHA1, BMP2K, ENTPD4, DOP1A, ENPP3, SNAPC3, PUM1, ZNF681, GFOD2, FHL3, GIT1, NIPAL3, C4orf33,
NEURL4, TMEM65, CLIC4, ZNF385A, PKD1, ENOSF1, JADE2, GPHRA, USP5, CELA1, PGBD4, ARHGEF5, SAP30, DUSP6, SLC1A5, CAPNS1, SIX5, RING1, POLE, HEXIM1, ZNRF1, ZIC2, WDR6, RPL41, TUBGCP3,
DHX15, CILK1, PIGO, EFCAB13, CLEC11A, COL22A1, CPT1B, CT62, INTS4, INSR, LRRC25, KDM3B, TUBA1C, VARS2, IER2, RTL9, ADPGK, STK17A, VRK2, PATZ1, LTBP2, SND1, SLC35C1, NAA20, MADCAM1,
ATOX1, SP4, CLP1, PRIMPOL, DUOX2, NUP88, E2F6, FRA10AC1, MFRP, TOPORS, CRTC2, GABBR1, CFAP97D1, MRAP, BARX2, DUOX1, GLMN, ZFPL1, CENPB, OPALIN, SAFB2, TSPAN4, UBALD1, ODAD4, NMNAT2,
NFE2L3, NCBP3, NTMT1, RPS25, EXOSC3, P3H3, GUK1, GAR1, QTMAN, KCTD15, GRAMD2A, PIGU, GDPD1, NDUFV3, IFT38, GTF2H2, ZNF250, CHD1, PTMS, MAP2K7, LST1, MLKL, UPK3A, DUSP3, NFE2L2,
AHCYL1, POLR2H, CRACR2B, KLC2, FILIP1L, NDUFB10, CCDC17, TRIM31, PAQR4, APLF, ARHGEF12, SAMD10, PTPN14, KRI1, MTMR9, PENK, RAB36, DSN1, ATG4B, ARHGAP9, EPG5, NUDT3, B4GALT2, ZNF564, NFX1,
ZBTB7B, MTFMT, ID1, FKBP3, CHD2, SRRM5, MRPL45, CCDC183, TCTN3, INA, UBE2F, LSM7, SLC39A2, SNCG, LRP6, NOMO2, SEMA5A, SH2B2, ARHGEF16, PRP4K, TSLIG3C, TNPO2, GNB2, ADGRG3, UBR2,
SPTLC1, EBF4, NSG2, ALG8, WDR35, BET1L, MCUR1, CIB2, TENT5B, ADAT2, ECI1, LYSMD3, COL26A1, NDUFA13, ADGRB1, PRCP, CASTOR3P, GJD3, ZNF775, HPCAL1, CAPRIN1, BACE1, MTRES1, H3C2, ARX
